Organism: Xenopus tropicalis
Source: Alliance of Genome Resources disease annotations
Evidence codes: IEA electronic annotation

Associated genes (1):
- crhr1.2 (corticotropin releasing hormone receptor 1, gene 2): marker via orthology, IEA based on Crhr1 (Rno)

Further genes annotated to more specific terms (13):
fos, gdnf, htr3a, bdnf, rpsa, cldn1, ikbkg, htr7, mlxipl, efnb2, pdia3, rnf43, nos3

Disease: functional colonic disease
Chronic or recurrent colonic disorders without an identifiable structural or biochemical explanation. The widely recognized IRRITABLE BOWEL SYNDROME falls into this category.
Identifier: DOID:3877
Synonyms: functional colonic diseases
Parent terms: is a colonic disease
Child terms with annotated genes: irritable bowel syndrome (14)
